Organism: Homo sapiens
Source: Harmonizome dataset DisGeNET Gene-Disease Associations
Set type: disease
Association: gene-disease associations curated from genetic association studies
Measurement: genetic association by data aggregation from genome-wide association and other genetic association studies

Genes (19):
- TMED7-TICAM2 (TMED7-TICAM2 readthrough)
- IFI27 (interferon alpha inducible protein 27)
- TAGLN2 (transgelin 2)
- LDHB (lactate dehydrogenase B)
- PSMD9 (proteasome 26S subunit, non-ATPase 9)
- FSD1 (fibronectin type III and SPRY domain containing 1)
- TAPBP (TAP binding protein)
- DCTN6 (dynactin subunit 6)
- TP53 (tumor protein p53)
- MICA (MHC class I polypeptide-related sequence A)
- VEGFA (vascular endothelial growth factor A)
- PNP (purine nucleoside phosphorylase)
- FGF2 (fibroblast growth factor 2)
- TMED7 (transmembrane p24 trafficking protein 7)
- PPP1CA (protein phosphatase 1 catalytic subunit alpha)
- EPHA7 (EPH receptor A7)
- FSD1L (fibronectin type III and SPRY domain containing 1 like)
- TICAM2 (TIR domain containing adaptor molecule 2)
- ZNRD2 (zinc ribbon domain containing 2)

Gene set: Maxillary Sinus Squamous Cell Carcinoma
Link: https://www.disgenet.org/browser/0/1/0/C1334647
